GO term: RNA polymerase complex
Species: Rattus norvegicus
Database: Gene Ontology annotations
Description: Any complex that possesses RNA polymerase activity; generally comprises a catalytic subunit and one or more additional subunits.
Identifier: GO:0030880
Synonyms: multisubunit RNA polymerase
Parent terms: is a transferase complex, transferring phosphorus-containing groups; is a intracellular protein-containing complex
Child terms with annotated genes: DNA-directed RNA polymerase complex (120); RNA-directed RNA polymerase complex (2)
Aspect: cellular component
Evidence codes: IEA electronic annotation

Genes annotated directly (2):
- Crcp (CGRP receptor component): part of, IEA
- Polr2d (RNA polymerase II subunit D): part of, IEA

Further genes annotated to more specific terms (120):
- Taf11 (TATA-box binding protein associated factor 11)
- Polr2j (RNA polymerase II subunit J)
- LOC134483586 (DNA-directed RNA polymerase II subunit GRINL1A-like)
- Taf3 (TATA-box binding protein associated factor 3)
- Gtf2e2 (general transcription factor IIE subunit 2)
- Tbp (TATA box binding protein)
- LOC134483577 (DNA-directed RNA polymerase II subunit GRINL1A-like)
- Gtf2h4 (general transcription factor 2H subunit 4)
- Taf2 (TATA-box binding protein associated factor 2)
- LOC134483124 (DNA-directed RNA polymerase II subunit GRINL1A-like)
- Pola2 (DNA polymerase alpha 2, accessory subunit)
- Tbpl1 (TATA-box binding protein like 1)
- Taf10 (TATA-box binding protein associated factor 10)
- LOC134483149 (DNA-directed RNA polymerase II subunit GRINL1A-like)
- LOC134483217 (DNA-directed RNA polymerase II subunit GRINL1A-like)
- Trrap (transformation/transcription domain-associated protein)
- Supt3h (SPT3 homolog, SAGA and STAGA complex component)
- Taf4 (TATA-box binding protein associated factor 4)
- Polr1d (RNA polymerase I and III subunit D)
- Ercc3 (ERCC excision repair 3, TFIIH core complex helicase subunit)
- LOC134483148 (DNA-directed RNA polymerase II subunit GRINL1A-like)
- LOC134483254 (DNA-directed RNA polymerase II subunit GRINL1A-like)
- Polr2f (RNA polymerase II, I and III subunit F)
- Taf4b (TATA-box binding protein associated factor 4b)
- Taf13 (TATA-box binding protein associated factor 13)
- Gtf2h3 (general transcription factor IIH subunit 3)
- Polr3h (RNA polymerase III subunit H)
- Taf8l1 (TATA-box binding protein associated factor 8 like 1)
- LOC134483256 (DNA-directed RNA polymerase II subunit GRINL1A-like)
- Polr2k (RNA polymerase II, I and III subunit K)
- LOC134483171 (DNA-directed RNA polymerase II subunit GRINL1A-like)
- Polr1e (RNA polymerase I subunit E)
- LOC134483213 (DNA-directed RNA polymerase II subunit GRINL1A-like)
- Polr3k (RNA polymerase III subunit K)
- Polr3gl (RNA polymerase III subunit GL)
- LOC134483481 (DNA-directed RNA polymerase II subunit GRINL1A-like)
- Polr2c (RNA polymerase II subunit C)
- Polr2g (RNA polymerase II subunit G)
- Taf6 (TATA-box binding protein associated factor 6)
- Tert (telomerase reverse transcriptase)
- LOC134483230 (DNA-directed RNA polymerase II subunit GRINL1A-like)
- LOC134483147 (DNA-directed RNA polymerase II subunit GRINL1A-like)
- Pola1 (DNA polymerase alpha 1, catalytic subunit)
- Polr2h (RNA polymerase II, I and III subunit H)
- Polr2sl1 (RNA polymerase II, I and III subunit like 1)
- Pex2 (peroxisomal biogenesis factor 2)
- Polr3f (RNA polymerase III subunit F)
- Taf5 (TATA-box binding protein associated factor 5)
- Gtf2b (general transcription factor IIB)
- Gtf2a1l (general transcription factor 2A subunit 1 like)
- Taf7l (TATA-box binding protein associated factor 7-like)
- Slc25a2 (solute carrier family 25 member 2)
- Polr2l (RNA polymerase II, I and III subunit L)
- Taf7 (TATA-box binding protein associated factor 7)
- LOC134483598 (DNA-directed RNA polymerase II subunit GRINL1A-like)
- Taf5l1 (TATA-box binding protein associated factor 5 like 1)
- Cdc73 (cell division cycle 73)
- Polr3e (RNA polymerase III subunit E)
- LOC120103497 (general transcription factor IIH subunit 5-like)
- LOC120098305 (DNA-directed RNA polymerases I, II, and III subunit RPABC3-like)
- ENSRNOG00000068380
- LOC134483601 (DNA-directed RNA polymerase II subunit GRINL1A-like)
- Gtf2a2 (general transcription factor 2A subunit 2)
- LOC134483125 (DNA-directed RNA polymerase II subunit GRINL1A-like)
- Paf1 (PAF1 component of Paf1/RNA polymerase II complex)
- ENSRNOG00000064241
- Taf12 (TATA-box binding protein associated factor 12)
- Polr2a (RNA polymerase II subunit A)
- Tcea1 (transcription elongation factor A1)
- Prim2 (DNA primase subunit 2)
- Polr1g (RNA polymerase I subunit G)
- Cdk7 (cyclin-dependent kinase 7)
- LOC134483257 (DNA-directed RNA polymerase II subunit GRINL1A-like)
- Prim1 (DNA primase subunit 1)
- Gtf2f2 (general transcription factor IIF subunit 2)
- Polr2b (RNA polymerase II subunit B)
- Polr1a (RNA polymerase I subunit A)
- Polr3g (RNA polymerase III subunit G)
- Gtf2e1 (general transcription factor IIE subunit 1)
- Polr3a (RNA polymerase III subunit A)
- LOC134483184 (DNA-directed RNA polymerase II subunit GRINL1A-like)
- LOC134483117 (DNA-directed RNA polymerase II subunit GRINL1A-like)
- Polr2e (RNA polymerase II, I and III subunit E)
- Znfx1 (zinc finger, NFX1-type containing 1)
- Taf6l (TATA-box binding protein associated factor 6 like)
- Taf9 (TATA-box binding protein associated factor 9)
- Mnat1 (MNAT1 component of CDK activating kinase)
- Taf9b (TATA-box binding protein associated factor 9b)
- Polr1c (RNA polymerase I and III subunit C)
- Skic8 (SKI8 subunit of superkiller complex)
- Polr1h (RNA polymerase I subunit H)
- Polr3c (RNA polymerase III subunit C)
- Leo1 (LEO1 component of Paf1/RNA polymerase II complex)
- Taf11l1 (TATA-box binding protein associated factor 11 like 1)
- Rtf1 (Rtf1, Paf1/RNA polymerase II complex component, homolog (S. cerevisiae))
- LOC134483161 (DNA-directed RNA polymerase II subunit GRINL1A-like)
- Polr2i (RNA polymerase II subunit I)
- LOC134483489 (DNA-directed RNA polymerase II subunit GRINL1A-like)
- LOC134483490 (DNA-directed RNA polymerase II subunit GRINL1A-like)
- Gtf2h5 (general transcription factor IIH subunit 5)
- Polr2m (RNA polymerase II subunit M)
- Taf1 (TATA-box binding protein associated factor 1)
- Twnk (twinkle mtDNA helicase)
- Ccnh (cyclin H)
- Kat2a (lysine acetyltransferase 2A)
- Ercc2 (ERCC excision repair 2, TFIIH core complex helicase subunit)
- Myzap (myocardial zonula adherens protein)
- Tada3 (transcriptional adaptor 3)
- LOC134483182 (DNA-directed RNA polymerase II subunit GRINL1A-like)
- Ctr9 (CTR9 component of Paf1/RNA polymerase II complex)
- Gtf2h1 (general transcription factor IIH subunit 1)
- Polr1f (RNA polymerase I subunit F)
- Taf8 (TATA-box binding protein associated factor 8)
- Gtf2a1 (general transcription factor 2A subunit 1)
- LOC134479640 (DNA primase small subunit)
- Gtf2h2 (general transcription factor IIH subunit 2)
- Polr3b (RNA polymerase III subunit B)
- Gtf2f1 (general transcription factor IIF subunit 1)
- Polr1b (RNA polymerase I subunit B)
- Polr3d (RNA polymerase III subunit D)
